Transcription factor: Sp1 (trans-acting transcription factor 1) (part 3 of 4)
Species: Mus musculus
Database: TFLink, small- and large-scale evidence

Targets, continued:
Sirt4, Hsf4, Atpaf1, Ube2g2, Garin5a, Fgf22, Prag1, Trappc10, Arhgap24, Herc2, Hsbp1, Slc2a13, Cetn2, Dnai1, Acox3, Zbtb7a, Crygn, Prdm15, Nup35, Tk1, Tnfrsf1b, Spty2d1, Terf2, Ctsh, Snx2,
Pag1, Rps6ka5, Mapk8ip3, Svil, Asxl1, Sec63, Xrcc2, Lnx2, Rbm48, Tmem117, Mrps18a, Pias3, Man2c1, Raph1, Pfn2, Zbtb8os, Pusl1, Ptpre, Acsl3, Zfp799, Spred3, Mycbp, Mau2, Nxph1, H2-T22,
Nr2f2, Chka, Prr23a1, Ctnnbip1, Eya4, Dnmt1, Mrps26, Stxbp2, Acadvl, Nfkbil1, Ankib1, Rtn4rl1, Plekha1, Oip5, Dock9, Fbf1, Arrdc1, Naga, Ube2r2, Rfxap, Mob2, Axin1, Tmem267, Sarm1, Atp5mg,
Fzd9, Tpp1, Ccdc122, Plscr2, Ext2, Spr, Fhit, Il6st, Gad2, Atad1, Mettl24, Trmt112, Dnajc7, Tpp2, Cd34, Tfap4, Socs2, Zfp189, Brip1, Wasl, Ckap5, Xrcc4, Zmiz2, H1f2, Hnrnpa1,
Ubl4a, Rnf166, Rab29, Ogfrl1, Amn1, Mast4, Tmsb15l, Cab39l, Zfp970, Snai1, H2ac10, Ndufa2, Plod2, Hrct1, Zfp85, Chaf1a, Lin54, Sys1, Mtus1, Kcnip2, Snx11, Gatd1, Tbck, Dennd2a, Rasgrp4,
Neu1, Supv3l1, Trappc3, Mok, Smim43, Fmnl3, Cul1, Asph, Ptpn9, Kcnc3, Kifc3, Trim21, Rpl30, Mif, Scd1, Zfp62, Sos1, Vat1l, Erc2, Mb21d2, Trim62, Rraga, Gm49486, Lsm11, Smarcc1,
Icam2, Cntn4, Pygo2, Dmac2, Odad3, F2rl1, Stap2, Snx12, Kyat3, Med7, Scrn2, Eif3l, Itsn1, Hnrnpa0, Klf4, Ddx21, Ddx24, Flna, Edem2, Gip, Zfp119b, Kat7, Apoe, Caskin2, Septin7,
Rock1, Lpcat4, Cfl1, Cdk11b, Klhl10, Plaa, Dock6, Impdh2, Ssna1, Cnppd1, Aplnr, Ca13, Katnbl1, Nmrk1, Dipk2a, Sdad1, Adgra2, Fam8a1, Bcl2, Ccl20, Sgms1, Tbata, Ehd1, Prpf19, Tsc2,
Kctd15, Slc25a12, Sfswap, Smu1, Lsm3, Zfp40, Ggcx, Nfya, Snf8, Pmm1, Kdm4a, Hnrnpdl, Nectin1, Zfp318, Hmga2, Dnai7, Xab2, C1galt1, Tpd52l1, Ap3s1, Igbp1, Creb1, Cenpn, Ntn4, Nmb,
Kcna1, Nfkbia, Brap, Rpl35a, Tll2, Cyba, Mphosph9, Znhit3, Trim13, Wdr70, M6pr, Mrpl54, Hif1an, Pcnp, Zfp830, Fau, Sin3b, Borcs8, Psma7, Tap1, Upp1, Fkbp2, Pdlim7, Cdh24, Il16,
4930524J08Rik, Nuggc, Adamts9, U2af1l4, Hypk, Nrbp1, Zfp595, Rpp30, Parn, Phka1, Srcin1, Wdr48, Brd4, Git1, Sumf1, Tbc1d10c, Nle1, Hmbs, Taf15, Klhl8, Ascl2, Fra10ac1, Ap1g1, Tra2a, Dlg1,
Polg, Zxdc, Zfp239, Tmem41a, Rassf7, Hspa13, Hdac1, Plekhh1, F8a, Serhl, Nol4, Iqsec1, Senp8, Mis18a, Rad9a, Rps23rg1, Hmg20b, Aif1l, Cpt1c, Rnd3, Golga1, Gpr61, Uqcc5, Uqcc4, Dusp19,
H1f10, Gins2, Mfge8, Kansl1l, Eef1e1, Slc4a1, Rer1, Etv6, Fn3krp, C1qtnf1, Tprkb, Hdac11, Pimreg, Ptov1, Zbtb26, Atp8a1, Cyhr1, Zfp60, Eln, Rgp1, Psmd14, Dclre1c, Tmem132d, Dbi, Wrap73,
Lgals3, Vangl1, Pold4, AU040320, Rab40c, H2bc9, Abhd2, Tbrg1, Tmem151a, Fancd2, Psme3, Sema4c, Chpf, Rbbp6, Ermardl1, Man2b2, Tpbgl, Scfd1, Zfp1008, Ninl, Dcaf4, Dnah6, Ric8b, Tpm3, Abhd3,
Dnpep, Lman1, Rhbdd3, Aldh6a1, Surf2, Bmp8a, Ercc3, Dmap1, Pald1, Usp4, Slc31a2, Eid1, Klhdc8b, Ube3a, Map3k14, Hk1, Specc1, Mri1, Rcc2, Sae1, Ctla2b, Nrm, Gm20661, Bzw1, Frmd5,
Cfap221, Eml6, Thap2, Pitpna, Tdg, Phlda1, Tcf7, Chmp4b, Irf1, Cd79a, Osbpl10, Fbxl19, Mex3d, Cdkl2, Gm42957, Mavs, Cav1, Trappc12, Cep44, Tm2d2, Cep170, Ncoa4, Rasl10b, Vav2, Acadl,
Hif3a, Foxk1, Gm10762, Slc36a1, Cyp2u1, Ndufa6, Immp1l, Rps6ka2, Trip12, Zfp696, Surf1, Nexn, Apbb1, Fancc, Fbxo30, Pex6, Rcbtb2, Gypc, Ca14, C730034F03Rik, Dgkz, Ndufa11, Sh2b3, Ctxn2, Sh3pxd2b,
Naa15, Actc1, Oxr1, Cysrt1, Pola2, Tpmt, Get3, Lmf1, Haus6, Tmem59, Flvcr1, Gipr, Atp5mc3, Chst8, Kif23, Krtcap2, Kdm5c, Mmd, Map4k1, Clspn, Cirbp, Rc3h1, Slc12a5, Slc29a1, Dner,
Manbal, Pex1, Mpc1, Znfx1, Cfap54, Mpnd, Hax1, Paics, Snn, Nbdy, Gpr155, Fbxo33, Pycr2, Tcam1, Limch1, Pfkfb4, Adgrd1, Trmt1l, Dnaja2, Rtl8c, Zbtb43, Ccdc62, Lgr6, Cep162, Rab39b,
Gabpb2, Parp9, 2900026A02Rik, Cs, Clcn6, Plaat5, Mfsd12, Tti1, Rad54l, Ttll5, Septin5, Rab28, Vps72, Kmt5c, Cds1, Sap30l, Ankrd1, Rad51b, Usp47, Cdh10, N4bp2, Zfp346, Arhgef9, Prdx2, Ckap2l,
Egr3, Lyrm2, Llgl2, Sar1a, Ndufaf8, Tomm22, Rrp1, Gm11042, Ndfip1, Ankrd13c, Rab23, Arhgap44, Ppm1m, Tas1r1, Amigo2, Insig1, Emc4, Cox20, Osgepl1, Mrps33, Chst11, Lypd6, Mvb12b, Zkscan17, Mapda,
Rusf1, Sra1, Stk16, Cd81, Fads2, Pstpip1, Creg1, Bbx, Glg1, Rps12, Slc35b4, Slc16a10, Myl4, Rbm12b2, Iars1, Jak3, Rpp25l, Caml, Pmpca, Pdcl, Rab5b, Pierce2, Pigv, Slc25a42, Vps8,
Trex1, Rxylt1, Hells, Adgra3, Dyrk2, Bpnt2, Dnajc16, Xrcc5, Mrps5, Map4k2, Ung, Nkx3-1, Proc, Nif3l1, Psrc1, Pafah1b2, Zfp275, Hvcn1, Zfp64, Msl2, Pdpn, Nudt19, Slc25a32, Sephs1, Apcdd1,
Man2b1, Gprin1, Cbr4, Vrk2, Uba2, Tspan15, Exosc8, Grwd1, Mtmr12, Lhpp, Spsb3, Bcl2l11, Styx, Psmb6, Mgarp, Psma6, Pgr, Anp32a, Raver1, Nemp1, Ifi27l2a, Lrrc8d, Timm22, F2rl3, Sdsl,
Creld1, Rtn2, Siva1, Paxip1, Tardbp, Cog1, Tor1a, Ppp2r5a, Mfap3l, Zfp941, Tsen15, Fundc1, Pcmtd1, Abcf2, Mplkip, Agbl5, Ncoa6, Tmc4, D630045J12Rik, Pi4k2a, Tcp11l1, Etv2, Trim71, Qsox2, Smpd3,
Csde1, Dnajc19, Pyroxd2, Bag5, Mrpl19, Supt4a, Tango6, Eif2b3, Wwc2, Gpr139, Lin28a, Trafd1, Glmp, Ciao3, Wdr43, Nelfa, Gap43, Ucp3, Nectin3, Stx7, Akirin2, Myef2, Rnf213, Zbtb22, Gpr4,
Slc9a1, Rad51, Nme3, Rpl35, D2hgdh, Ndufs1, Tbc1d20, Ankrd13b, Sowahc, Nampt, Plekhh3, Zfp772, Avil, Rcl1, Ppm1k, Rad23a, Mon1b, Cd99l2, Thap1, Il4i1, Dnajc18, Ube2e2, Serinc1, Pcdh18, Cnbd2,
Myl9, Tmem119, Snrnp35, Cop1, Hipk2, Hoxa4, Taf10, Cnbp, Dnai3, Mettl21a, Zfp839, AW146154, Chmp1b2, Pus1, Atp6v0a2, Rfx5, Psd2, Rsl1d1, Zfp933, Ece2, Scamp3, Irf2bp2, Col12a1, Hnrnpd, Notch3,
Engase, Dalrd3, Phyhd1, Katnal2, Ralgps2, Adss2, Rsf1, Mkx, Cd37, Kcnh6, Qrsl1, Zfp202, Nqo1, Ccdc191, S100a16, Cd79b, Stk38l, C1ql4, Qng1, Cd82, Zfp740, Herc4, Dnajc17, Tomm7, Bin3,
Kmt2a, Prpf31, Qtgal, Zfp27, Hddc2, Mycbp2, 3300002I08Rik, Ubald1, Mrpl14, Rab11a, Slc25a51, Nucb2, Rcan1, Atrip, Marchf6, Mtmr2, Atp6v0b, Usp11, Upb1, Mmut, Gbf1, Mmp28, Ndc1, Tbx21, Taf11,
Snw1, Arel1, Slc8a3, Dab1, Bfsp1, Zfp574, Star, Atp5po, Rab9, Tmtc4, Rps7, Prkdc, Ankrd35, Glipr2, Rps3a1, Cnpy3, Cyb561a3, Ube2w, Zfp639, Gtf2e2, Scnn1g, Hexa, Gng2, Mtfr1l, Rab31,
Emb, Abcf1, Pak1, Asxl2, Slc25a46, Fasn, Nol6, Cmip, Pcbp3, Dnajb5, Erap1, Tada1, Tpr, Uchl3, Slc15a3, Vmac, Vwa1, Cep120, Snapc2, Ppm1a, Hectd1, Pmaip1, Alkbh1, Cers6, Postn,
Fam162a, Atp5f1e, Rpl36, Golim4, Zfp90, Med25, Frg1, Ube4a, Ccdc148, Cdin1, Zfp566, Pkmyt1, Sdhd, AB124611, Krtcap3, Lhfpl2, Psenen, Serpini1, Gprasp1, Coa3, Hdgf, Il1r2, Cnot10, Bcl9l, Raver2,
Gipc1, Pdzrn3, Gm10428, Slc4a1ap, Sh3gl1, Shroom4, Arl3, Pura, Dxo, Top3a, Oprd1, Pcbp2, Brf1, Madd, Setd2, Gm9936, Spryd3, Acat2, Snrnp40, Robo4, Rdh14, Tmed5, Rab7b, Necab2, Dync2li1,
Mob1b, Cfap52, Cbln3, Slc5a6, Naxe, Slc25a48, Mrps28, Ptgir, T, Eeig1, Mpv17l2, Ormdl2, Scrib, Slc23a2, Gm28308, Babam1, Il13, Smarca5, Trf, Irf2bpl, Kif6, Aars1, Dync1li1, Ctbp2, Adgrg5,
Me1, Nsun2, Taf5l, Htatsf1, Foxg1, Abhd17b, Zscan22, Dmc1, Fbxw4, Nrip1, Chchd2l2, Fam133b, Zbtb20, Gen1, Senp5, Rpgrip1l, Ndrg3, Far1, Ostc, Dmd, Wee2, Ino80, Tmbim4, Cdk6, Rfk,
Gtf3c4, Fam234b, Map3k1, Sfrp1, Snrpd3, Tomm40, Ndufa9, Cep20, Trim16, Tsfm, Ankmy2, Fundc2, Vwa3a, Fam174c, Tmem121, Ncoa2, Cbll1, Selenon, Exoc7, Rps29, Rgl1, Nova2, Trak2, Amd1, Gpd1l,
Zc3hav1l, Utp14b, Rpl38, Cux1, Inafm2, Oscp1, Nudt1, Ldlrad3, Gata2, Ralbp1, Gm2a, Erich1, Fstl1, Syvn1, Etl4, 9530068E07Rik, Alkbh4, Snx15, Rad9b, Grpr, Nin, Nploc4, Dennd4b, D8Ertd738e, Cdk5r2,
Brd8, Eeig2, Emp3, Gm20696, Fbxl21, Dennd1a, Dbn1, Vdac3, Igf2r, Pwwp3a, Chsy1, Phkb, Zpbp2, Pigb, Ybx3, Scn5a, Tm9sf4, Micall2, Sdr39u1, Pltp, Drap1, Ablim2, Zfp846, Ulk4, Tppp,
Cap1, Tnfaip8l2, Epn2, Cisd1, Ccdc91, Bud23, Myadml2, Dph6, Col2a1, B4galt3, Eif4g1, Fads6, Tbc1d9b, Dync1li2, Abce1, Baiap2, Gpr137c, Wdr44, Zbtb35, Ggct, Bglap2, Fam168b, Polr2j, Cirsr, Gpr107,
Adipor2, Hemk1, Rhbdl3, Coq3, Git2, Nsun4, Peli3, Pop1, Atp5if1, Ptpn22, Wdr93, 4933427D14Rik, Itga6, C1galt1c1, Get1, Uprt, Lmbr1l, Ifi30, Tmem218, Sdf4, Lats2, Chtf18, Hexim2, Ypel3, Slx4,
Phip, Kctd20, Gng3, Stk11, Cyp4x1, Anpep, Usp37, Mtmr10, Stip1, Lrfn4, Bphl, Nrl, Tceal9, Atp6v1b2, Dcst1, Mob3c, Ndufaf2, Ilk, Alox5, Imp3, Fam3a, Nsmce3, Ranbp1, Cmklr1, Zfp786,
6820408C15Rik, Prkar1b, Sox4, Ssbp3, Dph7, Vip, Prtn3, Vps26b, Zbtb24, Cutc, Arhgap31, Dag1, Sardh, Ranbp2, Cdc50a, Tspan3, Blvra, Rrm1, Cul4a, Tmem204, Ube2d2a, Smarca4, Rybp, Meis2, Tmem170,
Lama3, Bcl6b, Selenos, Ssc4d, Nemf, Il10rb, Pkd2l2, Tmed9, Rbm27, Anxa2, Fkbp4, Sphk1, Btbd9, Polr1e, Nicn1, Ccnq, Lasp1, Ccdc126, Med13l, Ndufab1, Lrriq3, Nudt16l1, Usp43, Tor1b, Trrap,
Tpd52l2, Brms1l, Nanos3, Stk40, Golga2, Dars1, Cpox, Dera, Wdr41, Dpysl5, Gpr108, Matn3, Cyfip1, Pou2af3, Zfp638, Adi1, Spg21, Pphln1, Pdia6, Zswim1, Tubgcp5, C1rb, Fank1, Dph5, Abhd5,
Stmn2, Agpat1, Galnt18, Kcnj4, S100pbp, Fubp1, Septin2, Nup210, Pprc1, Hook2, Acvr2b, Prxl2b, Dclk1, Ttl, Enox2, Suox, Chic1, Ppp2r3d, Snx17, Dab2, Gnl3, Afap1, Paxbp1, Rsbn1l, Cdhr1,
Myb, Poglut1, Dglucy, Gtse1, Gemin5, Prkrip1, Gpc4, Efs, Ncln, Cep76, Reln, Mrpl50, Sik3, Wrnip1, Polr1b, Kalrn, Ddx55, Dync1i2, Loxl4, Uqcc3, Mrpl52, Ears2, Mrps17, Vstm2b, Asphd1,
Gspt1, Stx5a, Samhd1, Tssc4, Tmem64, Itpka, Tspyl1, Atf2, Mat2a, Acaca, Kdm3a, Rab39a, Fam193a, Ifrd2, Dvl1, Espn, Slc9a8, Iffo2, Brd10, Hmgxb4, 9430015G10Rik, Rpl9, Cdkn2aip, Cfap184, Mamstr,
Ppil6, Hltf, Trim35, Osbpl7, Vps52, Commd6, Wapl, Cnot9, Ogg1, Vgf, Pigh, Prickle4, Rasip1, Cul7, Zfpl1, Zfp457, Irak4, Ccdc124, Mrps12, Gngt2, Rxrb, Cfap161, 2310022A10Rik, Spmip8, Fhip2b,
Med30, Itpr2, Glra1, Cpne5, Mtch2, Slc2a6, Bid, Zmat2, Dqx1, Tut1, Ttc14, Mapre3, Zfp583, Misp3, Dnajc12, Csnk2a1, Slc19a1, Pqbp1, Sfxn3, Ndn, Ganc, Yme1l1, Ccrl2, Wnt10b, Ccdc150,
Foxo3, Sike1, Sobp, Serf2, Cit, Myo1d, Tmem39a, Nadk2, Ccne2, Nfatc2ip, Cdca3, Drc3, Glt28d2, Abtb2, Lrpap1, Psmd8, Apc, Flrt3, P2rx3, Rnf14, Lrsam1, Tdp2, Foxk2, Def8, Nol11,
Fam124b, Ankrd54, Dffb, Rabac1, Cdc42ep5, Wars1, Actr5, B4galt4, Mt3, Mthfd2l, Srsf11, Prkaa1, Krt80, Prpsap1, Rora, Ogdh, Tmie, Mettl22, Atmin, Romo1, Naf1, Dtx3, Fgd5, Nkapl, Pcdhgc3,
Rgs4, Mrpl21, Ikbkg, Macf1, Arhgap17, Tmem67, Synj2, Fam222b, Tsg101, Adgrl3, Nbea, Ift140, Arl1, Tesmin, Kidins220, Hexb, Cracd, Pnpla3, Tmed2, Tshr, Ephb6, Thy1, Zfp808, Rad51d, Rfx7,
Ahsa1, Yipf2, Mtmr6, Bclaf3, Rgs3, Ebag9, Agpat3, Epas1, Ifitm5, Smarce1, Sec16a, Tie1, Mrpl9, Lage3, Fbxo43, Zfp953, Psmd6, Plpp5, Tubb2a, Zfp326, Plagl1, Homer3, Slit3, Insr, Braf,
Cnot6, Gm28044, Diaph1, Antkmt, Slc11a1, Cyp51, Skil, Tm9sf2, Rab1b, Aen, Asrgl1, Nadsyn1, Zfp455, Rpp38, Ndufb10, Eaf2, Trip10, Rab14, Ubap1, Ddx31, Suz12, Crtc3, Serbp1, Dffa, Hdac4,
Map3k2, Ctu2, Zfp646, Pdcd2l, Ptrhd1, Ccdc85b, Sox30, Ndufa13, Nptx2, Pmm2, Sp6, Ccdc87, Lsp1, Edem1, Zfc3h1, Camk2b, Lrrc58, Rnf2, Psmb3, Cacna1c, Samd8, Ttc19, Nsfl1c, 1700001O22Rik, Noa1,
Arhgef12, Arglu1, Dynll1, Prelid2, Arid5a, Smcr8, Ifi35, Cog5, Acsl1, Samd5, Cib1, Wdr35, Agps, Pif1, Tmem223, Srsf9, Ass1, Safb2, Sox1, Ropn1l, Zfp229, Atp23, Dmrta2, Zkscan16, Porcn,
Sars2, Rsrp1, Ube2v2, Cyp4v3, Blvrb, Hk2, Adam10, Map3k4, Mylip, Fzd8, Scrt1, Dcaf10, Psmd2, Mrpl16, Nrep, Tram2, Arhgap1, Map1lc3b, Plin5, Armcx1, Cox7a1, Prdm4, Nes, Zfp467, Rpl14,
Tbx6, Metap2, Mgme1, Rev3l, Cd320, Ugcg, Dnmt3a, Top3b, Kcnk5, A430033K04Rik, Smim19, Cep126, Plxnd1, Tecpr2, Rbfa, Acp6, Sacs, Kbtbd2, Trmt1, Prkx, Sec11a, Pced1a, Atn1, Tmed4, Kif15,
Elk4, Znrf2, Cask, Amt, Tmem94, Tnik, Gng8, Ctso, Krcc1, Alg13, Ankra2, Ak5, Btbd2, Slc30a1, Foxp1, Tuba8, Yipf5, Cdc16, Kdm6a, Nudt5, Scly, Cep164, Mis18bp1, Arl4a, Erlec1,
Abhd12, Fam180a, Ccnf, Rundc3b, Pot1a, Hyal3, Hoxb3, Med20, Pgap4, Pclo, Nceh1, Mtnd2, Mark4, Dazap1, Hsd17b7, Smarcb1, Dna2, Nsun5, Syde1, Pdzd8, Dus2, Nck2, Nono, Cant1, Sucla2,
Pogk, Itpa, Acsf3, Golga3, Foxred1, Helb, Setdb2, Prkce, Pou3f3, Mapkbp1, Mef2d, Pdcl3, Sipa1l1, Ang, Nr2f1, Sh3bgrl3, Zfyve21, Xrcc1, Fgd3, Nek7, Iqsec3, Borcs7, Clpx, Vps4a, Zbtb2,
Syap1, Trappc9, Kcnd1, Rwdd4a, Nyap1, Igf2bp1, Cdkn2c, Golph3, Stmn1, Zfp952, Wdr6, Zfp46, Faap24, Hes6, Tent5c, Slc6a9, Msn, P4hb, H4c1, Pja1, Gtf2h5, Mindy1, Mus81, Jade3, Cish,
Pex14, Pgam5, Tfr2, Grk5, Mylk, Idi1, Epop, Kif2a, Rragb, Anp32e, Trib2, Hunk, Igsf9b, Lamb2, Khdrbs2, Slc4a7, Tmem14c, Pop7, Dhx38, Ndufb2, Samm50, Nkapd1, Slc41a3, Rab36, Scyl1,
Csf3r, Atic, Cavin3, Med22, Pknox2, Npl, Dkk1, Brwd3, Rilpl2, Gpatch3, Mdm2, Masp1, Glb1l, Rspo1, Tax1bp1, Tbl3, Chga, Stx17, Ak6, Aldh16a1, Serp1, Wdr18, Rbm14, Nup205, Leo1,
Depdc1a, Mtch1, Chchd2, Zfp292, Adamts10, Tet1, Desi1, Tomm20, Epb41l4a, Gde1, Flt1, Tmem42, Pkd1, Pitpnb, Papola, Mtx3, Cdkl3, Usf1, Reep5, Bysl, Ccpg1, Tmcc3, Kxd1, Cox8a, Abhd15,
Exog, Alkbh8, Arl6ip4, Cdh2, Gca, Pes1, Ckb, Timm21, Stag2, Vapb, Gabpb1, Zdhhc3, Hydin, Tspan12, Fmn1, Mvp, Cep131, Cmtr1, Speg, Flrt2, Armc7, Senp1, Nr6a1, Mad2l1, Dhcr7,
Akna, Cybc1, Rpl7l1, Enkd1, Pxmp2, Rpl15, Oxsm, Nelfe, Tbc1d24, Ccdc102a, Ivd, Zfp719, Pawr, Vps28, Abca1, Ralgapa1, Acads, Med8, Slc66a1, Zfp663, Dcun1d4, Twsg1, Zc3hav1, Mbtd1, Rfc4,
Bbs10, Epha4, Ptdss1, Ints12, Bcap29, Sdccag8, Phf10, Rnaset2a, Arhgap8, Plk3, Arl10, Pnisr, Arid1b, Rtf2, Rps15a, Aagab, Fa2h, Eef1akmt3, Trio, Pld6, Mcur1, Paqr8, Grk6, Atxn1, Myc,
Mutyh, Ensa, Mthfd2, Clcn3, Mtg2, Nubp2, Col24a1, Cenpc1, Btd, Rhbdf2, Clec10a, Nsun6, Ccnb1, H2ac22, Pip4k2b, Mapkapk5, Tmem63a, Grin1, Slc6a4, Zgrf1, Zfp39, Spout1, Prdm10, Rsrc2, Cdk18,
Kel, Nptxr, Ptms, Rab11fip2, Wrn, Hsf1, Nemp2, Slc8b1, Dnhd1, Gpr146, Naa10, Zfp827, Mrpl17, Atg9a, Ric8a, Anks3, Tcf12, Vps33a, Plpp7, Lpp, Cdk17, Dhx36, Sbf1, Gstm7, Tab2,
Tob2, Nap1l2, Pik3ip1, Akap1, Cept1, Arid4b, Slc7a1, Pcdh8, Mtres1, Spindoc, Pabpn1, Slc3a2, Ap3b1, Fzd4, Fmc1, Rasal1, Pkd2, Ndufs3, Mtus2, Tap2, Zfp449, Tspear, Fancg, Col7a1, Mki67,
Or1x2, Rfng, Nipa2, Cplane1, Gpr176, Rnf185, Ptger1, Tnc, Eif3b, Sh2d4a, Hspbp1, Aasdh, Tmbim6, Sec23a, Foxf1, Ccdc73, Mrpl3, Rgs5, Gm21992, Ccnt2, Pcnx3, Odf2l, Ngfr, Zfp710, Cog2,
P2rx6, Osgep, Zfp623, Zfp93, 1810010H24Rik, Rpa1, Ube2b, Yars2, Dennd11, Acmsd, Cnnm2, Kif1a, Syngr4, Alg3, Uchl1, Larp4b, Cnksr3, Necap1, Rbm46, Ube2e1, Zcchc9, Csrp2, Lrrn4cl, Nat9, Rpgr,
Slc60a2b, R3hcc1, Ube3c, Fbxl20, Ctdsp1, Gm12258, Sell, Arhgap19, Mylk3, Rps23, Wdr25, Mx2, Bax, Puf60, Dolk, Acadm, Krt86, Hycc2, Trappc6a, Fam78b, Ascc2, Pon2, Ampd3, Tm7sf2, Zbtb47,
Rpl11, Mpdz, Zfp984, 2700049A03Rik, Polq, Dctn1, Zfp667, Rapgefl1, Ccn5, 3110001I22Rik, Dlg5, Ptpn23, Ppp3ca, Nedd8, Atad2b, Sfi1, Tmem169, Gpn1, Ewsr1, Cfap157, Ndufv3, Snx24, Pex3, Sec14l2, Ccdc181,
Trim36, Polr2c, Plekha6, Zfp959, Vcf1, Rnf181, Smpd4, Pagr1a, Lin9, Rif1, Tpm2, Cav2, Per2, Dnaaf4, Net1, Tbcd, Ppia, Fos, Tfap2c, Slc39a7, Acot12, Aprt, Acot1, Polr2g, Clcn2,
Primpol, Cfap97d1, Txndc9, Atp1a2, Zfp7, Iqgap2, Txnl1, Atp5mc2, Crmp1, Tsen34, Prrc2b, Cyp26a1, Gtf3a, Plpp2, Gtpbp4, Trp53bp1, Lamb1, Atp9b, Pgap2, Zscan12, Mapre1, Mettl26, Ppme1, Twnk, Bhlhb9,
Gtpbp3, Mapt, Mcoln1, Rb1, Rab5c, Dtwd2, Zeb2, H3c2, Dkc1, Rln3, Optn, Pik3r1, Rnf207, Fan1, Smc2, Ddhd2, Slc2a8, Ift52, Fam76b, Agap3, Mr1, Fat1, Gns, Ppp5c, Ptrh2,
Gstm2, Zcchc12, Mrps18c, Mipol1, Nmral1, Msrb1, Dcaf13, Pcyt1a, Sde2, Klhl24, Emc10, Polr1h, Hivep1, Evc2, Mboat2, Nrdc, Retreg2, Cnnm3, Bbs1, Eef1akmt2, Utp15, Glcci1, Nup62cl, Agap1, Itgav,
Snrpe, Prrc2a, Homer1, Stard4, Nfe2l1, Ubash3b, Abraxas1, Slco4a1, Tmem198, Cspg4, Tle5, Arhgap39, Slc38a12, Cops3, Pacc1, Tubb3, Dgkd, Tmem248, Znhit6, Maml1, Meis1, Angel1, Ing3, Icosl, Katna1,
Entpd6, Eral1, Arid3b, Ppp1r3f, Csmd3, Katnb1, Bcl2l1, Jmjd6, Sema4a, Fndc3b, Timmdc1, Hspb1, Vps39, En1, Dhx40, Rasd1, Rttn, Nars1, Myh11, Tiam2, Dip2c, Pde4a, Ankrd26, Ankrd2, Ints10,
Zfp960, Ift25, Tsc22d3, Rps27, 9130008F23Rik, Zfp975, Cops7a, Tdrd3, Cntn1, Kank2, Polm, Gnl3l, Ado, Prr33, Fyn, Nudt14, Slc39a6, Phlda2, P4ha2, Arcn1, Ppil1, Fads3, 2410002F23Rik, 1700056E22Rik, H2ax,
Eno4, Rab32, Etv1, Lca5, Atp13a1, Ankrd16, Nos2, Gnpat, Urm1, Lsm6, Narf, Slc16a4, Tnpo1, Glis1, Zfp558, Spry4, Klf7, Npdc1, Paxx, Rev1, Ube2a, Nefm, Pafah2, Hectd4, Ctsa,
Ptges, Gbe1, Ticrr, Rpl32, Ephx1, Slc38a2, Trim9, Pcyox1l, Nop16, Gm10801, Stxbp3, Dcp1a, Phkg1, Fam169b, Orai1, Ark2n, Cyth4, Gsc, Efhd2, Senp2, Guf1, Plppr3, Ppp1r7, Trip11, Cct6b,
Mturn, Pip5kl1, Adra2b, Sik2, Exo5, Gm29609, Prmt7, Cxcl12, Dtwd1, Ndrg4, Ptpn1, Cyth2, Rbak, Tulp3, Gatad2a, Armcx5, F10, Pias2, Zfp691, Trim14, Utp20, Naa12, Ppp3r1, 1700018B08Rik, Dym,
Zfr2, Cyb5b, Ppt1, 4930550C14Rik, A730061H03Rik, Zfp770, Zfp760, Nmnat1, Laptm4a, Cryz, Brsk2, Alpk1, Aph1c, Kat2a, Adam11, Spag9, Ptpn18, Rtn4r, Krt23, Galt, Strada, Elk3, Rbbp9, Dyrk3, Med27,
1700010I14Rik, Shb, Gpc2, Tnfrsf13c, Oser1, Fam227a, Xkr5, Rnps1, Rbpj, Hspb6, Ddias, Snapc4, Mrps22, Tom1, Atxn7l1, Pno1, Flad1, Tgfbrap1, Mxi1, Utp4, Penk, Dclre1a, Smc3, Zfhx4, Gfpt2,
Large2, Prkra, Plrg1, Lbh, Parvb, Gm9922, Ca5b, Ggnbp2, Fus, Zfp825, Psen1, Mettl16, Cd2ap, Sec14l1, Sesn1, Meioc, H2bc3, Hprt1, Idh2, Mdh2, Gm21738, Phf5a, Dop1b, Ccl9, Hhat,
Nars2, Jmjd1c, Pnma2, Gramd1a, Acad10, Gm5141, Dusp18, Scaf11, Ube2h, Armc2, Otud4, B4galt5, Calm2, Golph3l, Birc5, Hmox2, Nelfcd, Lynx1, Clhc1, Nckap5l, Ndufs8, Cep152, Csf2, Fdxr, Hikeshi,
Mcrip2, Stmnd1, Dhdds, Mix23, Klf9, Vcp, Mims2, Commd3, Dmrt2, Dlec1, Oxct1, Nt5dc3, Chd1l, St3gal6, Vps53, Denr, Acvr1b, Dpy19l1, Traf2, Rhoj, Bud13, Mtnd6, Cilk1, Ube2m, Lysmd3,
Zfp938, Pfkl, Nthl1, Ndufb7, Ago1, Cdh4, Sh3bp5l, Cetn3, Ern1, Adat1, Ptprz1, Cox6c, Col1a1, Glrx, Wdr74, Celsr3, Brpf3, Sat2, Usp12, Tyw2, Upf3b, Ifnlr1, Pde6b, Orc1, Bambi,
Bst1, Txlnb, Hibadh, G3bp1, Myh9, Ssh3, Klhl26, Alkbh7, Vps51, Srl, Haspin, Wdr24, Hoxa7, Cycs, Arsa, Polr2i, Ubox5, Rps6ka6, Ppfia3, Kif2c, Tbc1d22a, Sbf2, Xaf1, Auts2, Snx21,
Stambp, Poldip3, Zfand2a, Srsf4, Rbpms, Mtpap, Prrt2, Ophn1, Ercc6l2, Pdgfra, Otulin, Atg4a, Inava, Rbm18, Hmg20a, Vax2, Pim2, 1110004F10Rik, Rcc1, Eif2b5, Uckl1, Timm50, Hapln3, Hmmr, Rai14,
Snrpc, Ribc1, Qsox1, Jkamp, Gm20517, Hddc3, Dennd4a, Cxxc4, Entpd7, Gtf2h2, Zfp26, Tmem230, Mccc1, Zfp106, Ccdc12, Fabp5, Nrip3, Ttc39b, Smpd2, Usp34, Mia3, Rcor2, Mrpl55, Nfatc2, Cops5,
Acd, Vdac2, Fxyd1, As3mt, Efnb3, Dusp15, Gtpbp6, Lix1l, Slc38a8, Tmem131, Fgd6, Cpt1b, Scn3a, Scyl3, Tmed8, Mdfi, Gstp1, Gmnn, Plcd3, Bdkrb1, Ccdc190, Ift74, Tro, Jtb, Klhl11,
Gm11168, N4bp2l1, Rasa2, Mtfmt, Sltm, Wfs1, Btbd19, Uqcrc1, Cyren, Gla, Naalad2, Lmod1, Dip2b, Pate2, Zbed4, Kcnh2, Cemip2, Washc3, Ap3m1, Armh3, Fam114a2, Cnot4, Morn5, Rlf, Ctnnd1,
Jmjd8, Ttll7, Comtd1, 1700020L13Rik, Snx8, Cldn34c1, Cracr2a, Aste1, Nuak2, Ubn2, Tcp1, Greb1, Dusp22, Fbxo10, St6galnac5, Samsn1, Tube1, Xpo6, Gm28778, Cox11, Taf8, Zfp937, Zbtb37, Glod4, Zscan20,
Gjc1, Fbxl8, Mon1a, Ssr2, Map3k7, Fen1, Pfkp, Hnrnpc, Slc33a2, Gid8, Ptprk, Syf2, Txlng, Nmnat3, Gemin6, Zfp513, Slc49a4, Pgs1, Isl2, Cdh5, Zfp874b, Xkr6, Pet117, Tgds, Pacsin2,
Pakap, Vamp1, Fbrsl1, Mbd4, Pja2, Wls, Slc47a1, Clta, Mars2, Os9, Rdh11, Maneal, Arl13b, Ubiad1, Apobec1, Msantd2, Nup58, Elovl1, Fbxo38, Mdm4, Cox6b2, Flywch1, Psph, Ppp2r5d, Gxylt1,
Uqcc6, Fbxo28, Eif1b, Cep57l1, Tmem60, Ttc32, Fgd1, Spast, Ints11, Rpl5, Tnnt3, Zfp521, Hand1, Synm, Nek4, Prmt9, Tfb2m, Septin11, Maff, Tcaf2, Lrrc9, Plekho2, Uri1, Zfp575, Rabggtb,
Spin1, Esf1, Traf3ip2, Gm42878, Fam204a, Cdc27, Polb, Gulo, Tbx3, Cd244a, Hmgn3, Cog4, Elf2, Dmxl1, Npc2, Mrpl38, Zfp532, Dnaaf11, Zfp407, Wdcp, Ccnd3, P2ry6, Wasf1, Zfp354a, Zfp112,
Mib1, Lin7b, Zfp524, Ppa2, Pdss2, Zfp1006, Xrn2, Pxk, Creb3l1, Uqcr10, Nfkbib, Tmem216, Agtrap, Brms1, Clasp1, F13a1, Zfp995, Zc3h6, Zfp516, Zfp36l2, Fhl3, Rps17, Hjurp, Ccdc61, Pabpc4,
Ttc29, Ppp4c, Slc6a21, Uevld, Smchd1, Ankrd29, Slc35f6, Cdr2, Zfp105, Cdr2l, Lrrc20, St13, Comt, Sec31a, P2rx5, Epb41l2, Aurka, Sema5b, Pik3c3, Ogfod2, Mypop, Izumo4, Arf4, Tle3, Magoh,
Nfat5, Bcdin3d, Hadhb, Slx4ip, Ndel1, Pgls, Dnlz, Scarf1, Il11ra1, Ubxn11, Eif4g3, Gemin7, Osbpl5, Ankrd40, Trp53i11, Bub1b, Tgif1, Sgsm3, Pgd, Spsb2, Mtnap1, Armh4, Rpn1, Zranb3, Inip,
Nudt9, Pwwp3b, Ankfy1, Zfp141, Mrgpre, Kctd6, Birc2, Tmem200b, Tbc1d19, Obsl1, Dgat2, Cgnl1, Elavl1, Anapc15, Chmp7, Hilpda, Npcd, Josd2, Pxdc1, Hacl2, Zmpste24, Ptk7, Pomp, Smarcad1, Drg1,
Ehd4, Slc43a2, Donson, Rhot2, Limk1, Fnta, Nova1, Alkbh2, Gulp1, Smim33, Ccdc82, Myh10, Bcas2, Angptl4, Atp6v0e, Hs3st3b1, Klhl23, Mllt10, Cd59a, Chuk, Erh, Syn2, Elf1, Calcoco1, Rad54l2,
Ccn4, Gm5113, Catsperg1, Cfap77, Meiob, Herc3, Zhx1, Mastl, Notch1, Poc1b, Atg5, Vps41, Uhrf1, Cope, Cngb1, Mysm1, Ttf2, Lekr1, Ptges3, Pfn3, Rcor1, Sesn3, H6pd, Zfp236, Hebp1,
Fh1, Ppp1r12b, Fmo5, Fem1b, Clp1, Ncf2, Ddx19a, Hes1, Neil3, Tmem120a, Lrrc27, Snx14, Plekha7, Zdhhc24, Pex11a, Tpk1, Utp3, Ccdc59, Rprd1a, Marchf4, Gpalpp1, Edem3, Zhx3, Eif4a3, Mrpl49,
Tmem209, Fam107b, Zc3h14, Fcsk, Arhgap35, Pgrmc1, Mmaa, Prcp, Tdrp, Ppp2cb, Herpud1, Rap1a, Sh3rf1, Cfap206, Rhno1, Alg8, Tmsb15b1, Ltn1, Ptch2, Mrps14, Gorasp2, Phf8, Pigk, Rpl24, Aebp2,
Emc2, Tmem126a, Fzd5, Sh3bp4, Gsto2, Mst1r, Sac3d1, Tmem183a, Sez6l2, Haus4, Dnajb6, Tmem179b, Grap, Spata13, Hspe1, Bend5, Recql, E2f4, Alg9, Ncbp3, Gpsm1, Mrpl41, Pdap1, Amfr, F8,
Jup, Adnp2, Large1, Foxa2, Rab22a, Ube2s, Ngrn, Slc12a4, Mdk, Fxn, Depdc5, Krt14, Mlana, Smg6, Zdhhc16, Dcbld1, Armcx2, Rit1, Thada, Fsd1, Frem2, Ltbp4, Entrep3, S1pr2, Cars2,
Zmym5, Uhmk1, Actn3, Cox17, Mest, Ppfia4, Gga3, Osbpl2, Rpusd4, Hnrnpll, Gamt, Jmjd7, Atp5f1b, Vmn1r4, Hnrnpab, Hsf2, AI854703, Treml4, Bcas3, Serpinb8, Pbdc1, Sash1, Fuca2, Khk, Smg8,
Col11a1, Usp22, Fhod3, Ttll1, Chkb, Gm20441, Lsm4, Ddx56, Cmya5, Flvcr2, Trim28, Dhfr, Cldn19, Sema3e, Zfp446, Slc25a39, Ccp110, Rassf3, Hras, Setd1a, Anxa3, Psmd10, Nit2, Exosc1, Ttf1,
Agfg2, Sumo3, Mmgt2, Vcpkmt, Rgs12, Fam89b, Armc8, Agap2, Panx1, S100a6, Siae, Rbm39, Unc5a, Dyrk1a, Utp6, Tbcb, Msh4, Ercc2, Racgap1, Slc45a2, Smurf2, Nrxn3, Apobec2, Gpr19, Slc38a4
